positive regulation of bone development
Danio rerio, Gene Ontology annotations

Any process that activates or increases the frequency, rate or extent of bone development.

Identifier: GO:1903012
Synonyms: up regulation of bone development; up-regulation of bone development; upregulation of bone development
Parent terms: is a positive regulation of developmental process; is a positive regulation of multicellular organismal process; is a regulation of bone development
Regulates: positively regulates bone development
Aspect: biological process
Evidence codes: IMP mutant phenotype

Genes annotated directly (1):
- tapt1b (transmembrane anterior posterior transformation 1b): involved in, IMP PMID:26365339
